Asymptomatic hyperCKemia-myalgia-rhabdomyolysis syndrome
Homo sapiens, Orphanet rare diseases and associated genes

Identifier: ORPHA:689021
Parent terms: is a Non-dystrophic myopathy; is a Autosomal recessive distal myopathy

Associated genes (1):
- ANO5 (anoctamin 5): disease-causing germline mutation(s), PMID:28187523
